Organism: Homo sapiens
Source: DisGeNET, all sources
Class: Neoplastic Process

Score below 0.1, mostly text-mined (12):
CD44 CD63 GPC1 HIF1A LGALS1 P2RY4 SERPINE1 MAP2K7 MAP2K4 NR1H2 CSDE1 PER2

Disease: Resectable Pancreatic Ductal Adenocarcinoma
UMLS: C4726609
